# monoatomic cation:bicarbonate symporter activity

Organism: Homo sapiens
Source: Harmonizome dataset GO Molecular Function Annotations 2023
Set type: molecular function
Association: gene-molecular function associations from curated gene annotations
Measurement: association by literature curation

Genes (12):
SLC4A9 SLC39A8 SLC4A10 SLC39A12 SLC4A8 SLC39A10 SLC39A5 SLC39A4 SLC4A7 SLC39A6 SLC39A14 SLC4A4

Link: http://amigo.geneontology.org/amigo/term/GO:0140410
